Organism: Macaca mulatta
Source: Gene Ontology annotations
Aspect: molecular function
Evidence codes: IBA biological aspect of ancestor; IEA electronic annotation

Genes annotated directly (2):
- P2RY1: enables, IBA
- PPAN (peter pan homolog): enables, IEA

GO term: G protein-coupled ATP receptor activity
Combining with ATP and transmitting the signal across the membrane by activating an associated G-protein; promotes the exchange of GDP for GTP on the alpha subunit of a heterotrimeric G-protein complex.
Identifier: GO:0045031
Parent terms: is a G protein-coupled purinergic nucleotide receptor activity
